Structure: R2_hyp
Species: Caenorhabditis elegans
Database: WormBase anatomy annotations
Description: Ray 2 hypodermal cell, fuses with other ray hypodermal cells to form the tail seam
Identifier: WBbt:0004796
Parent terms: is a set precursor
Child terms with annotated genes: R2L_hyp (1); R2R_hyp (1)

Genes expressed here (4):
- dpy-11 (Thioredoxin-related transmembrane protein 1): WBPaper00005177
- eff-1 (Protein kinase domain-containing protein): WBPaper00005122
- mab-20 (Semaphorin-2A): WBPaper00003939
- plx-1 (Sema domain-containing protein): WBPaper00005257; WBPaper00013415

Further genes annotated to more specific terms (1):
- lin-29 (C2H2-type domain-containing protein;Zinc finger transcription factor lin-29)
